# early endosome membrane

Organism: Homo sapiens
Source: Gene Ontology annotations
Aspect: cellular component
Evidence codes: EXP inferred from experiment; IBA biological aspect of ancestor; IDA direct assay; IEA electronic annotation; IMP mutant phenotype; ISS sequence or structural similarity; NAS non-traceable author statement; TAS traceable author statement

The lipid bilayer surrounding an early endosome.

Genes annotated directly (142):
- INPP5B (inositol polyphosphate-5-phosphatase B): located in, EXP PMID:17956944; IEA
- CLIP3 (CAP-Gly domain containing linker protein 3): located in, IDA PMID:11854307
- CLCN3 (Cl-/H+ antiporter 3): located in, EXP PMID:12471024; IEA
- EGFR (epidermal growth factor receptor): is active in, IDA PMID:40980882 | located in, IDA PMID:17714434
- SNX5 (sorting nexin 5): located in, EXP PMID:15561769; IEA
- EEA1 (early endosome antigen 1): located in, IDA PMID:16086013; IDA PMID:7768953; IEA
- GGA3 (golgi associated, gamma adaptin ear containing, ARF binding protein 3): located in, EXP PMID:11950392; TAS; IEA
- SNX20 (sorting nexin 20): is active in, IBA | located in, ISS; IEA
- APPL2 (adaptor protein, phosphotyrosine interacting with PH domain and leucine zipper 2): located in, EXP PMID:15016378; IEA
- PPP1R21 (protein phosphatase 1 regulatory subunit 21): is active in, IDA PMID:37267906
- SNX12 (sorting nexin 12): is active in, IBA
- DOP1B (DOP1 leucine zipper like protein B): is active in, IBA | located in, IDA PMID:30213940; IEA
- MON2 (MON2 regulator of endosome-to-Golgi trafficking): is active in, IBA | located in, IDA PMID:30213940; IEA
- WASHC3 (WASH complex subunit 3): located in, NAS PMID:19922874
- PMEPA1 (prostate transmembrane protein, androgen induced 1): is active in, IBA | located in, IDA PMID:24627487; TAS; IEA
- HPS6 (HPS6 biogenesis of lysosomal organelles complex 2 subunit 3): located in, EXP PMID:16837549; IEA
- WASHC2C (WASH complex subunit 2C): located in, NAS PMID:19922874; EXP PMID:20498093; IEA
- SNX1 (sorting nexin 1): located in, IDA PMID:15498486; IEA
- FCMR (Fc mu receptor): located in, IDA PMID:21908732; IEA
- MCOLN3 (mucolipin TRP cation channel 3): located in, EXP PMID:19497048; EXP PMID:19522758; IEA
- RAB14 (RAB14, member RAS oncogene family): is active in, IDA PMID:20534812 | located in, EXP PMID:16962593; TAS; IEA
- PIKFYVE (phosphoinositide kinase, FYVE-type zinc finger containing): located in, IDA PMID:16448788; IDA PMID:16954148; IDA PMID:30612035; TAS; 1 more
- CDC50A (cell division cycle 50 P4-ATPase accessory subunit A): located in, IDA PMID:31571211
- ZFYVE9 (zinc finger FYVE-type containing 9): is active in, IBA | located in, IDA PMID:11877415; TAS; IEA
- CD274 (CD274 molecule): located in, IDA PMID:28813417; IEA
- MTMR2 (myotubularin related protein 2): located in, EXP PMID:15998640; EXP PMID:21372139; IEA
- SLC5A7 (solute carrier family 5 member 7): located in, IDA PMID:12969261; IMP PMID:15953352; IEA
- IFITM3 (interferon induced transmembrane protein 3): located in, IDA PMID:26354436; EXP PMID:33270927; IEA
- WLS (Wnt ligand secretion mediator): located in, EXP PMID:18160347; TAS; IEA
- HLA-F (major histocompatibility complex, class I, F): located in, IDA PMID:23851683; TAS; IEA
- WIPI1 (WD repeat domain, phosphoinositide interacting 1): located in, IMP PMID:33685363
- PLA2G4B (phospholipase A2 group IVB): located in, EXP PMID:16617059; IDA PMID:16617059; IEA
- WASH4P (WASP family homolog 4, pseudogene): located in, NAS PMID:19922874; ISS; IEA
- RAB21 (RAB21, member RAS oncogene family): located in, EXP PMID:16525121; EXP PMID:25648148; TAS; IEA
- EPHB1 (EPH receptor B1): located in, IDA PMID:18034775; IEA
- STEAP4 (STEAP4 metalloreductase): located in, EXP PMID:15897894; IEA
- VPS41 (VPS41 subunit of HOPS complex): located in, EXP PMID:21411634; IEA
- VPS33B (VPS33B late endosome and lysosome associated): located in, IDA PMID:21411634
- EHD4 (EH domain containing 4): located in, EXP PMID:18331452; IEA
- CLEC10A (C-type lectin domain containing 10A): located in, EXP PMID:17616966; IEA
- WASH2P (WASP family homolog 2, pseudogene): located in, NAS PMID:19922874; IEA
- SLC9A9 (solute carrier family 9 member A9): located in, EXP PMID:24065030; EXP PMID:28130443; IEA
- SNX3 (sorting nexin 3): is active in, IBA | located in, IDA PMID:18767904
- NEU3 (neuraminidase 3): located in, IDA PMID:26251452; IEA
- WASHC5 (WASH complex subunit 5): located in, NAS PMID:19922874
- CLN3 (CLN3 lysosomal/endosomal transmembrane protein, battenin): located in, IMP PMID:23840424; IEA
- PI4K2A (phosphatidylinositol 4-kinase type 2 alpha): located in, IDA PMID:11923287
- MTMR4 (myotubularin related protein 4): located in, EXP PMID:11302699; EXP PMID:16787938; IDA PMID:20736309; TAS; 1 more
- GGA1 (golgi associated, gamma adaptin ear containing, ARF binding protein 1): located in, EXP PMID:15886016; TAS; IEA
- RAB5A (RAB5A, member RAS oncogene family): is active in, NAS PMID:37267905; IDA PMID:8521472; ISS | located in, IDA PMID:16086013; EXP PMID:23815289; EXP PMID:25869668; TAS; 1 more
- SLC31A1 (solute carrier family 31 member 1): located in, IDA PMID:26945057; IEA
- ZFYVE16 (zinc finger FYVE-type containing 16): is active in, IBA | located in, TAS; IEA
- RBSN (rabenosyn, RAB effector): located in, EXP PMID:22308388; EXP PMID:35652444; IEA
- SLC39A14 (solute carrier family 39 member 14): located in, IDA PMID:20682781; IDA PMID:27703010; IEA
- VAMP8 (vesicle associated membrane protein 8): located in, EXP PMID:25648148; EXP PMID:9614193; IEA
- ITCH (itchy E3 ubiquitin protein ligase): located in, EXP PMID:14602072; EXP PMID:23146885; EXP PMID:24790097; IEA
- SNX27 (sorting nexin 27): located in, EXP PMID:25851603; IEA
- DNAJC13 (DnaJ heat shock protein family (Hsp40) member C13): located in, IDA PMID:18256511; IEA
- MAPKAP1 (MAPK associated protein 1): located in, EXP PMID:28143890; IEA
- TSG101 (tumor susceptibility 101): located in, EXP PMID:23166352; IEA
- WDR81 (WD repeat domain 81): located in, IDA PMID:26783301; IDA PMID:27126989; IEA
- SNX6 (sorting nexin 6): located in, NAS PMID:11485546; IDA PMID:19935774; IEA
- DAGLA (diacylglycerol lipase alpha): located in, IDA PMID:27595600; IEA
- MARCHF1 (membrane associated ring-CH-type finger 1): is active in, IBA | located in, EXP PMID:14722266; IDA PMID:19117940; IEA
- OSBPL6 (oxysterol binding protein like 6): located in, IDA PMID:26941018
- WDR91 (WD repeat domain 91): is active in, IBA | located in, IDA PMID:26783301; IEA
- ZMPSTE24 (zinc metallopeptidase STE24): located in, EXP PMID:35283811; IEA
- KIF16B (kinesin family member 16B): located in, EXP PMID:15882625; IEA
- TMEM184A (transmembrane protein 184A): is active in, IBA | located in, ISS; IEA
- PLPP2 (phospholipid phosphatase 2): located in, EXP PMID:16467304; IEA
- TMEM63B (transmembrane protein 63B): located in, IDA PMID:38127458; IEA
- HGS (hepatocyte growth factor-regulated tyrosine kinase substrate): located in, EXP PMID:23166352; EXP PMID:24790097; IEA
- SNX7 (sorting nexin 7): located in, EXP PMID:32513819; IEA
- WASHC2A (WASH complex subunit 2A): located in, NAS PMID:19922874; EXP PMID:28892079; IEA
- DTX3L (deltex E3 ubiquitin ligase 3L): located in, EXP PMID:24790097; IEA
- ARL8B (ARF like GTPase 8B): is active in, IDA PMID:36282215 | located in, IEA
- ATP11B (ATPase phospholipid transporting 11B (putative)): located in, IDA PMID:31571211
- ATP13A3 (ATPase 13A3): located in, IDA PMID:29505581; IEA
- GPNMB (glycoprotein nmb): located in, EXP PMID:29336782; IEA
- UBXN6 (UBX domain protein 6): located in, IDA PMID:21822278; IEA
- EHD1 (EH domain containing 1): located in, IDA PMID:15020713; IEA
- LITAF (lipopolysaccharide induced TNF factor): located in, EXP PMID:21896645; EXP PMID:23166352; EXP PMID:27582497; IEA
- RAB5B (RAB5B, member RAS oncogene family): located in, EXP PMID:17081065; TAS; IEA
- WASHC1 (WASH complex subunit 1): located in, NAS PMID:19922874; IEA
- REP15 (RAB15 effector protein): located in, EXP PMID:16195351; IEA
- LAMP3 (lysosome associated membrane protein 3): located in, EXP PMID:21810281; IEA
- OCRL (OCRL inositol polyphosphate-5-phosphatase): located in, EXP PMID:21971085; EXP PMID:25869668; IEA
- WASH6P (WASP family homolog 6, pseudogene): located in, NAS PMID:19922874; ISS; IEA
- TOM1 (target of myb1 membrane trafficking protein): located in, EXP PMID:15047686; EXP PMID:25588840; EXP PMID:26320582; IEA
- ATP9A (ATPase phospholipid transporting 9A): located in, EXP PMID:21914794; IDA PMID:27733620; IDA PMID:30213940; IEA
- TMEM72 (transmembrane protein 72): located in, EXP PMID:37293153; IDA PMID:37293153; IEA
- OR51E2 (olfactory receptor family 51 subfamily E member 2): located in, IDA PMID:27226631; IEA
- MARCHF8 (membrane associated ring-CH-type finger 8): is active in, IBA | located in, EXP PMID:14722266; EXP PMID:35503863; IEA
- APPL1 (adaptor protein, phosphotyrosine interacting with PH domain and leucine zipper 1): located in, EXP PMID:15016378; EXP PMID:20133602; EXP PMID:21645192; IEA
- VAMP3 (vesicle associated membrane protein 3): located in, EXP PMID:23353890; IEA
- TMEM63A (transmembrane protein 63A): located in, IDA PMID:38127458; IEA
- KCNH1 (potassium voltage-gated channel subfamily H member 1): located in, IDA PMID:22841712; IEA
- HLA-DRA (major histocompatibility complex, class II, DR alpha): located in, EXP PMID:19117940; IEA
- KIR2DL4 (killer cell immunoglobulin like receptor, two Ig domains and long cytoplasmic tail 4): located in, IDA PMID:16366734; IEA
- GPR65 (G protein-coupled receptor 65): is active in, IDA PMID:20855608 | located in, EXP PMID:37722051; IEA
- SNX30 (sorting nexin family member 30): located in, EXP PMID:32513819; IEA
- ANXA1 (annexin A1): located in, ISS
- PLD3 (phospholipase D family member 3): located in, IDA PMID:29386126; IEA
- ZFYVE28 (zinc finger FYVE-type containing 28): is active in, IBA | located in, IDA PMID:19460345; IEA
- WASH3P (WASP family homolog 3, pseudogene): located in, NAS PMID:19922874; IEA
- GGA2 (golgi associated, gamma adaptin ear containing, ARF binding protein 2): located in, EXP PMID:11950392; TAS; IEA
- TMEM9B (TMEM9 domain family member B): located in, IDA PMID:18541524; IEA
- PLEKHF2 (pleckstrin homology and FYVE domain containing 2): located in, EXP PMID:19995552; EXP PMID:22816767; IEA
- VTI1B (vesicle transport through interaction with t-SNAREs 1B): located in, IDA PMID:18033301; IEA
- SNX4 (sorting nexin 4): is active in, IDA PMID:33468622; IBA | located in, IDA PMID:17994011; EXP PMID:32513819; IEA
- INPP4A (inositol polyphosphate-4-phosphatase type I A): located in, EXP PMID:15716355; IEA
- RAB5C (RAB5C, member RAS oncogene family): located in, TAS; ISS; IEA
- TMEM207 (transmembrane protein 207): located in, IDA PMID:37293153; IEA
- CMTM6 (CKLF like MARVEL transmembrane domain containing 6): located in, IDA PMID:28813417; IEA
- CFTR (CF transmembrane conductance regulator): located in, EXP PMID:19398555; EXP PMID:20008117; IEA
- PI4K2B (phosphatidylinositol 4-kinase type 2 beta): located in, IDA PMID:11923287; IEA
- MR1 (major histocompatibility complex, class I-related): located in, IDA PMID:27043408; IEA
- SLC9A6 (solute carrier family 9 member A6): located in, IDA PMID:11940519; IDA PMID:28635961; IMP PMID:35198730; TAS; 1 more
- RAB4B (RAB4B, member RAS oncogene family): is active in, IDA PMID:20534812 | located in, IEA
- SLC11A2 (solute carrier family 11 member 2): located in, EXP PMID:12475959; IEA
- ENTREP1 (endosomal transmembrane epsin interactor 1): located in, IDA PMID:34927784; IEA
- TECPR1 (tectonin beta-propeller repeat containing 1): located in, IDA PMID:37409525
- SNX21 (sorting nexin family member 21): is active in, IBA | located in, ISS; IEA
- SNX8 (sorting nexin 8): is active in, IBA | located in, IDA PMID:19782049; IEA
- VPS13B (vacuolar protein sorting 13 homolog B): located in, EXP PMID:25492866; IEA
- SLC30A10 (solute carrier family 30 member 10): located in, IDA PMID:22427991; EXP PMID:26728129; IEA
- WASHC4 (WASH complex subunit 4): located in, NAS PMID:19922874
- SORL1 (sortilin related receptor 1): is active in, IDA PMID:16174740 | located in, EXP PMID:17646382; EXP PMID:21385844; EXP PMID:31138794; IEA
- ATP11C (ATPase phospholipid transporting 11C (ATP11C blood group)): located in, EXP PMID:29123098; IEA
- STAM (signal transducing adaptor molecule): located in, EXP PMID:23166352; EXP PMID:24790097; IEA
- SLC35D3 (solute carrier family 35 member D3): is active in, ISS; IEA | located in, ISS; IEA
- HLA-G (major histocompatibility complex, class I, G): located in, EXP PMID:16366734; TAS; IEA
- RAB4A (RAB4A, member RAS oncogene family): located in, TAS; ISS; IEA
- TLR9 (toll like receptor 9): is active in, IDA PMID:14716310 | located in, IEA
- APP (amyloid beta precursor protein): is active in, IDA PMID:16174740
- SPHK1 (sphingosine kinase 1): located in, IDA PMID:24929359
- KIAA0319 (KIAA0319): located in, EXP PMID:19419997; IEA
- LDLRAD4 (low density lipoprotein receptor class A domain containing 4): is active in, IBA | located in, IDA PMID:24627487; IEA
- NAPEPLD (N-acyl phosphatidylethanolamine phospholipase D): located in, EXP PMID:25684574; IEA
- RUFY1 (RUN and FYVE domain containing 1): is active in, IDA PMID:20534812 | located in, EXP PMID:36282215; TAS; IEA
- RABGEF1 (RAB guanine nucleotide exchange factor 1): is active in, IDA PMID:11452015 | located in, TAS
- SLC9A3 (solute carrier family 9 member A3): located in, EXP PMID:25851603; IEA

Genes annotated directly: located in, IEA (23):
A0AAG2TVC3, CLVS1, CLVS2, EPHA8, EPS15, FGD2, GRIPAP1, HSD17B6, MARCHF3, PDLIM4, PML, PSEN1, RAB11FIP5, RAB44, RAC1, RCC2, SH3GL1, SNX13, SNX16, SNX2, STAM2, STX7, TICAM2

Genes annotated directly: located in, TAS (18):
B2M, CAV1, CD207, CD8B, CDH1, DKK1, FCGR1A, FCGR1BP, FIG4, FZD5, INPP5F, KREMEN2, LRP6, RAB31, RABEP1, TBC1D3, VAC14, WNT3A

Genes annotated directly: located in, TAS; IEA (5):
- HLA-A (major histocompatibility complex, class I, A)
- HLA-B (major histocompatibility complex, class I, B)
- HLA-C (major histocompatibility complex, class I, C)
- HLA-E (major histocompatibility complex, class I, E)
- HLA-H (major histocompatibility complex, class I, H (pseudogene))

Genes annotated directly: located in, ISS; IEA (27):
STX12 ATP7A ABCA7 ATP13A4 NSG1 MMGT1 LLGL1 TMEM163 NTRK1 ARC SH3GL3 BOK TPCN1 LAMP5 EPHA4 ABCB6 ARF6 GRIA1 NSG2 CLCN4 PLA2G4E SLC1A1 SLC15A4 NTRK2 SORCS2
SYNDIG1 SNX19

Shown not to apply (1):
- BAIAP3 (BAI1 associated protein 3): located in, IDA PMID:28626000

Complexes and other annotated entities (11):
- WASH complex, variant WASHC1/WASHC2A: located in, NAS PMID:19922874
- WASH complex, variant WASH3P/WASHC2A: located in, NAS PMID:19922874
- WASH complex, variant WASH4P/WASHC2C: located in, NAS PMID:19922874
- ATP11B (ATPase phospholipid transporting 11B (putative)): located in, IDA PMID:31571211
- WASH complex, variant WASH2P/WASHC2A: located in, NAS PMID:19922874
- WASH complex, variant WASH2P/WASHC2C: located in, NAS PMID:19922874
- WASH complex, variant WASH3P/WASHC2C: located in, NAS PMID:19922874
- WASH complex, variant WASH4P/WASHC2A: located in, NAS PMID:19922874
- WASH complex, variant WASHC1/WASHC2C: located in, NAS PMID:19922874
- WASH complex, variant WASH6P/WASHC2A: located in, NAS PMID:19922874
- WASH complex, variant WASH6P/WASHC2C: located in, NAS PMID:19922874

Identifier: GO:0031901
Parent terms: is a endosome membrane; part of early endosome
Child terms with annotated genes: cytoplasmic side of early endosome membrane (4); postsynaptic early endosome membrane (1)
